Set: MP:0010019 liver vascular congestion
Species: Mus musculus
Database: Enrichr library MGI Mammalian Phenotype 2017
Set type: genes associated with a phenotype

Genes (13):
Hey2, Epas1, Lpl, Lif, Pecam1, Th, Gbe1, Epha3, Kifap3, Dnm1l, Spta1, Morf4l1, Ccn3
